Gene list: Pyruvate metabolism
Species: Homo sapiens
Database: Harmonizome dataset Reactome Pathways 2024
Link: https://reactome.org/PathwayBrowser/#/R-HSA-70268
Set type: pathway
Association: protein-pathway associations from curated pathways
Measurement: association by literature curation

Genes (49):
- ARMC8 (armadillo repeat containing 8)
- DLAT (dihydrolipoamide S-acetyltransferase)
- DLD (dihydrolipoamide dehydrogenase)
- FAHD1 (FAH domain containing oxaloacetate decarboxylase 1)
- GID4 (GID complex subunit 4 homolog)
- GID8 (GID complex subunit 8 homolog)
- GLO1 (glyoxalase I)
- GPT (glutamic--pyruvic transaminase)
- GSTZ1 (glutathione S-transferase zeta 1)
- HAGH (hydroxyacylglutathione hydrolase)
- LDHA (lactate dehydrogenase A)
- LDHAL6A (lactate dehydrogenase A like 6A)
- LDHAL6B (lactate dehydrogenase A like 6B)
- LDHB (lactate dehydrogenase B)
- LDHC (lactate dehydrogenase C)
- MAEA (macrophage erythroblast attacher, E3 ubiquitin ligase)
- ME1 (malic enzyme 1)
- ME2 (malic enzyme 2)
- ME3 (malic enzyme 3)
- MKLN1 (muskelin 1)
- MPC1 (mitochondrial pyruvate carrier 1)
- MPC1L (mitochondrial pyruvate carrier 1 like)
- MPC2 (mitochondrial pyruvate carrier 2)
- NEK1 (NIMA related kinase 1)
- PC (pyruvate carboxylase)
- PDHA1 (pyruvate dehydrogenase E1 subunit alpha 1)
- PDHA2 (pyruvate dehydrogenase E1 subunit alpha 2)
- PDHB (pyruvate dehydrogenase E1 subunit beta)
- PDHX (pyruvate dehydrogenase complex component X)
- PDK1 (pyruvate dehydrogenase kinase 1)
- PDK2 (pyruvate dehydrogenase kinase 2)
- PDK3 (pyruvate dehydrogenase kinase 3)
- PDK4 (pyruvate dehydrogenase kinase 4)
- PDP1 (pyruvate dehydrogenase phosphatase catalytic subunit 1)
- PDP2 (pyruvate dehydrogenase phosphatase catalytic subunit 2)
- PDPR (pyruvate dehydrogenase phosphatase regulatory subunit)
- PGAM5 (PGAM family member 5, mitochondrial serine/threonine protein phosphatase)
- PKLR (pyruvate kinase L/R)
- PKM (pyruvate kinase M1/2)
- RANBP9 (RAN binding protein 9)
- RMND5A (required for meiotic nuclear division 5 homolog A)
- RMND5B (required for meiotic nuclear division 5 homolog B)
- RPS27A (ribosomal protein S27a)
- SIRT4 (sirtuin 4)
- UBA52 (ubiquitin A-52 residue ribosomal protein fusion product 1)
- UBB (ubiquitin B)
- UBC (ubiquitin C)
- VDAC1 (voltage dependent anion channel 1)
- WDR26 (WD repeat domain 26)
